Organism: Caenorhabditis elegans
Source: WormEnrichr library GO Biological Process AutoRIF Predicted zscore
Set type: genes predicted for the term from their co-expression with genes already linked to it

Genes (200):
acy-1, aex-3, afd-1, alg-1, apa-2, apl-1, ark-1, B0198.3, bam-2, bug-1, C11E4.6, cbp-1, cca-1, ccb-1, cdh-1, cest-19, cfi-1, chd-7, che-3, ckk-1, ckr-2, cla-1, clip-1, cls-3, cpna-5,
ctbp-1, daf-1, daf-19, daf-2, daf-3, daf-4, daf-5, ddr-1, ddr-2, dep-1, dgk-1, dgk-3, DH11.5, din-1, dip-2, dpy-21, dpy-22, dsh-1, dyc-1, dyn-1, dys-1, egl-10, egl-19, egl-2, egl-27,
egl-30, egl-8, F10E7.9, F26F12.3, F28C1.3, F28E10.1, F32B5.7, F33G12.6, F39C12.1, F46H5.4, F54E4.3, F57A8.1, fln-2, fmil-1, frm-1, frm-3, frm-7, gap-1, gbb-1, gfrl-1, gpb-1, grk-1, hda-4, hif-1, hlh-30,
hmr-1, ilcr-1, inx-1, ist-1, jac-1, jip-1, jnk-1, jph-1, K05F1.6, K09F5.6, K10C3.4, kin-29, kpc-1, ldb-1, let-19, let-526, lin-14, lin-17, lin-59, lrk-1, lrp-2, M02E1.1, madd-2, magi-1, max-1,
mef-2, mig-38, miz-1, mpz-1, myrf-2, nca-2, nep-26, nhl-3, nhr-1, nhr-88, nlg-1, nlr-1, nrx-1, nsy-1, olrn-1, pac-1, pef-1, pitp-1, pkc-1, plc-1, plx-1, plx-2, pqn-41, ptp-1, ptp-3,
qui-1, R04E5.8, rbc-1, rbf-1, rgs-6, rig-1, rig-3, rpi-2, rpm-1, sad-1, sax-7, scd-1, sea-2, sem-4, set-16, shn-1, sipa-1, slo-1, sma-9, spc-1, spv-1, sup-37, syd-1, syd-2, syg-1,
sym-4, T04C9.1, T13H5.1, T23F2.2, tag-278, ten-1, toe-4, tol-1, tom-1, tpa-1, tub-2, twk-13, twk-2, unc-1, unc-10, unc-103, unc-104, unc-13, unc-16, unc-18, unc-26, unc-31, unc-33, unc-36, unc-41,
unc-44, unc-49, unc-53, unc-68, unc-7, unc-70, unc-73, unc-79, unc-80, unc-9, vab-1, vab-10, vab-3, W03G11.4, W06H8.6, wdfy-3, Y39G10AR.11, Y43F8C.3, Y54G2A.26, Y64G10A.7, zag-1, zfh-2, zfp-1, ZK287.1, zoo-1

Gene list: protein autophosphorylation (GO:0046777)
